Gene list: radiation induced germ cell apoptosis resistant WBPhenotype:0001850
Species: Caenorhabditis elegans
Database: WormEnrichr library Phenotypes WormBase 2018
Set type: genes associated with a phenotype

Genes (16):
- cep-1 (Transcription factor cep-1)
- ing-3 (Inhibitor of growth protein)
- ced-4 (Cell death protein 4)
- pro-2 (Nucleolar complex protein 2 homolog)
- eel-1 (HECT-type E3 ubiquitin transferase)
- hyl-1 (Ceramide synthase hyl-1;TLC domain-containing protein)
- ubh-2 (Ubiquitin carboxyl-terminal hydrolase)
- pdk-1 (3-phosphoinositide-dependent protein kinase 1)
- garr-1 (putative H/ACA ribonucleoprotein complex subunit 1-like protein)
- F45H10.2 (Cytochrome b-c1 complex subunit 8)
- ced-3 (Cell death protein 3 subunit p17)
- ced-9 (Apoptosis regulator ced-9)
- lagr-1 (putative ceramide synthase lagr-1)
- rpoa-2 (DNA-directed RNA polymerase I subunit RPA2 homolog)
- ubh-3 (Ubiquitin carboxyl-terminal hydrolase)
- daf-2 (Insulin-like receptor subunit beta;Protein kinase domain-containing protein;receptor protein-tyrosine kinase)
